Organism: Aspergillus nidulans FGSC A4
Source: Gene Ontology annotations
Aspect: biological process
Evidence codes: IEA electronic annotation

Genes annotated directly (2):
- ANIA_05447: involved in, IEA
- ANIA_07278 (uncharacterized protein): involved in, IEA

Further genes annotated to more specific terms (5):
ANIA_05134 ANIA_07451 gatA gdhA glnA

GO term: glutamate metabolic process
The chemical reactions and pathways involving glutamate, the anion of 2-aminopentanedioic acid.
Identifier: GO:0006536
Synonyms: glutamate metabolism; glutamic acid metabolic process; glutamic acid metabolism
Parent terms: is a amino acid metabolic process; is a dicarboxylic acid metabolic process
Child terms with annotated genes: L-glutamate catabolic process (3); GABA shunt (1); ammonia assimilation cycle (3); L-glutamate biosynthetic process (2)
